# inositol hexakisphosphate kinase activity

Organism: Bos taurus
Source: Gene Ontology annotations
Aspect: molecular function
Evidence codes: IBA biological aspect of ancestor; IEA electronic annotation; ISS sequence or structural similarity

Catalysis of the reaction: ATP + 1D-myo-inositol hexakisphosphate = ADP + diphospho-1D-myo-inositol-pentakisphosphate. The isomeric configuration of diphospho-1D-myo-inositol-pentakisphosphate (PP-IP5) is unknown.

Genes annotated directly (6):
- PPIP5K1 (diphosphoinositol pentakisphosphate kinase 1): enables, ISS; IBA; IEA
- IP6K2 (inositol hexakisphosphate kinase 2): enables, IEA
- PPIP5K2 (diphosphoinositol pentakisphosphate kinase 2): enables, IBA; IEA
- ITPKC (inositol-trisphosphate 3-kinase C): enables, IBA
- IP6K3 (inositol hexakisphosphate kinase 3): enables, IEA
- ITPKB (inositol-trisphosphate 3-kinase B): enables, IBA

Identifier: GO:0000828
Synonyms: IP6 kinase
Parent terms: is a phosphotransferase activity, phosphate group as acceptor; is a inositol phosphate kinase activity
Child terms with annotated genes: inositol hexakisphosphate 6-kinase activity (1); inositol hexakisphosphate 5-kinase activity (2); inositol hexakisphosphate 1-kinase activity (2)
